Organism: Homo sapiens
Source: MSigDB 2026.2.Hs, GO cellular component

Members (18):
FBXO5, MAPK15, ASPM, INCENP, BORA, GSK3B, SHCBP1L, SKA1, RSPH1, TUBB8, CNTRL, SIRT2, RPS6KA2, HSPA2, KASH5, SKA3, SKA2, SEPTIN1

Gene list: GOCC_MEIOTIC_SPINDLE
meiotic spindle
Exact source: GO:0072687
